Organism: Homo sapiens
Source: Harmonizome dataset DisGeNET Gene-Disease Associations
Set type: disease
Association: gene-disease associations curated from genetic association studies
Measurement: genetic association by data aggregation from genome-wide association and other genetic association studies

Genes (20):
SLC17A3, OSBPL10, TOMM40, IL6R, UBE2Z, UBD, KIAA0319, RIPOR2, UCP1, ZPR1, ALPK1, BTN2A1, ILF3, IFNL3, NAA25, GIT2, TCHP, PSRC1, CDSN, ATXN2

Gene set: Hyper Ldl Cholesterolaemia
Link: https://www.disgenet.org/browser/0/1/0/C2242712
